# TG(20:4(5Z,8Z,11Z,14Z)/18:1(11Z)/22:2(13Z,16Z))

Organism: Homo sapiens
Source: Harmonizome dataset HMDB Metabolites of Enzymes
Set type: metabolite
Association: protein-metabolite associations by manual literature curation
Measurement: association by literature curation

Genes (34):
APOA5, LPL, CES1, MOGAT1, PNLIP, CPT1A, APOC3, APOB, APOA1, PNLIPRP2, CD36, PNLIPRP1, DGAT2, P4HB, PNPLA3, LIPA, MGLL, LIPF, LIPC, LIPE, CPT2, APOA4, CEL, DGAT1, CPT1B,
PNPLA4, APOE, MOGAT2, CETP, LIPG, SLC27A1, MTTP, MOGAT3, PLB1

Link: http://www.hmdb.ca/metabolites/HMDB54112
